Disease: hypotrichosis 8
Species: Caenorhabditis elegans
Database: Alliance of Genome Resources disease annotations
Description: A hypotrichosis has material basis in a autosomal recessive mutation of the LPAR6 gene on chromosome 13q14.2.
Identifier: DOID:0110705
Synonyms: HYPT8; LAH3; localized hypotrichosis, autosomal recessive 3; LPAR6-RELATED DISORDER
Parent terms: is a autosomal recessive disease; is a hypotrichosis
Evidence codes: IEA electronic annotation

Associated genes (1):
- gnrr-4 (G-protein coupled receptors family 1 profile domain-containing protein): implicated via orthology, IEA based on LPAR6 (Hsa)
